Set: TG(22:4(7Z,10Z,13Z,16Z)/18:2(9Z,12Z)/20:4(8Z,11Z,14Z,17Z))
Species: Homo sapiens
Database: Harmonizome dataset HMDB Metabolites of Enzymes
Link: http://www.hmdb.ca/metabolites/HMDB54779
Set type: metabolite
Association: protein-metabolite associations by manual literature curation
Measurement: association by literature curation

Genes (34):
- PNLIPRP1 (pancreatic lipase related protein 1)
- CES1 (carboxylesterase 1)
- LIPA (lipase A, lysosomal acid type)
- LIPF (lipase F, gastric type)
- APOA5 (apolipoprotein A5)
- CPT1B (carnitine palmitoyltransferase 1B)
- APOC3 (apolipoprotein C3)
- CPT1A (carnitine palmitoyltransferase 1A)
- APOA4 (apolipoprotein A4)
- APOA1 (apolipoprotein A1)
- APOE (apolipoprotein E)
- MGLL (monoglyceride lipase)
- DGAT2 (diacylglycerol O-acyltransferase 2)
- LIPE (lipase E, hormone sensitive type)
- CPT2 (carnitine palmitoyltransferase 2)
- MOGAT1 (monoacylglycerol O-acyltransferase 1)
- MOGAT3 (monoacylglycerol O-acyltransferase 3)
- LIPC (lipase C, hepatic type)
- CETP (cholesteryl ester transfer protein)
- LPL (lipoprotein lipase)
- PNPLA3 (patatin like domain 3, 1-acylglycerol-3-phosphate O-acyltransferase)
- SLC27A1 (solute carrier family 27 member 1)
- LIPG (lipase G, endothelial type)
- CEL (carboxyl ester lipase)
- PNPLA4 (patatin like domain 4, phospholipase and triacylglycerol lipase)
- MTTP (microsomal triglyceride transfer protein)
- MOGAT2 (monoacylglycerol O-acyltransferase 2)
- PLB1 (phospholipase B1)
- PNLIP (pancreatic lipase)
- P4HB (prolyl 4-hydroxylase subunit beta)
- APOB (apolipoprotein B)
- CD36 (CD36 molecule (CD36 blood group))
- DGAT1 (diacylglycerol O-acyltransferase 1)
- PNLIPRP2 (pancreatic lipase related protein 2 (gene/pseudogene))
